Organism: Arabidopsis thaliana
Source: Gene Ontology annotations
Aspect: biological process
Evidence codes: IEP expression pattern; IMP mutant phenotype

Genes annotated directly (2):
- AT4G16190 (Papain family cysteine protease): involved in, IEP PMID:35067295
- CPNIFS (chloroplastic NIFS-like cysteine desulfurase): acts upstream of or within, IMP PMID:16244144

Further genes annotated to more specific terms (1):
SBP1

GO term: response to selenium ion
Any process that results in a change in state or activity of a cell or an organism (in terms of movement, secretion, enzyme production, gene expression, etc.) as a result of a stimulus from selenium ion.
Identifier: GO:0010269
Parent terms: is a response to chemical
Child terms with annotated genes: cellular response to selenium ion (1)
